Organism: Canis lupus familiaris
Source: Gene Ontology annotations
Aspect: biological process
Evidence codes: IDA direct assay; IEA electronic annotation

Genes annotated directly (3):
- SERPINF2 (serpin family F member 2): involved in, IEA
- AGT (angiotensinogen): involved in, IEA
- AGTR1 (angiotensin II receptor type 1): involved in, IDA PMID:8168620; IEA

GO term: maintenance of blood vessel diameter homeostasis by renin-angiotensin
The process in which the diameter of a blood vessel is changed due to activity of the renin-angiotensin system.
Identifier: GO:0002034
Synonyms: regulation of blood vessel diameter by renin-angiotensin
Parent terms: is a regulation of systemic arterial blood pressure by renin-angiotensin; is a blood vessel diameter maintenance
